# negative regulation of intrinsic apoptotic signaling pathway in response to DNA damage by p53 class mediator

Organism: Drosophila melanogaster
Source: Gene Ontology annotations
Aspect: biological process
Evidence codes: IGI genetic interaction; IMP mutant phenotype

Any process that stops, prevents or reduces the frequency, rate or extent of intrinsic apoptotic signaling pathway in response to DNA damage by p53 class mediator.

Genes annotated directly (2):
- Corp (Companion of reaper): involved in, IGI with p53 PMID:26230084
- Ubc6 (Ubiquitin conjugating enzyme 6): involved in, IMP PMID:21205821

Identifier: GO:1902166
Synonyms: down regulation of intrinsic apoptotic signaling pathway in response to DNA damage by p53 class mediator; down-regulation of intrinsic apoptotic signaling pathway in response to DNA damage by p53 class mediator; downregulation of intrinsic apoptotic signaling pathway in response to DNA damage by p53 class mediator
Parent terms: is a regulation of intrinsic apoptotic signaling pathway in response to DNA damage by p53 class mediator; is a negative regulation of intrinsic apoptotic signaling pathway in response to DNA damage; is a negative regulation of intrinsic apoptotic signaling pathway by p53 class mediator
Regulates: negatively regulates intrinsic apoptotic signaling pathway in response to DNA damage by p53 class mediator
